Organism: Homo sapiens
Source: Harmonizome dataset TISSUES Text-mining Tissue Protein Expression Evidence Scores
Set type: tissue
Association: protein-tissue associations from automated text-mining of biomedical literature
Measurement: association by text-mining

Genes (532):
SERPINF2, IL1B, GIN1, MMP1, MMP8, CA9, TIMP1, IL6, IL1A, CXCL8, FN1, TNF, FAM20A, TNFRSF11B, MMP2, CD79A, MMP3, MCM8, TLR2, DEFB4A, MMP9, ALPG, ALPL, ALPP, SMARCA4,
SMARCA2, HACD1, TLR4, TGFB1, TNFSF11, FGG, PTGS2, ICAM1, PCNA, ELANE, DEDD, DEFB1, CD4, TIMP2, HSPB7, MMP13, PLG, CAMP, SOS1, CCN2, MUL1, LTF, CRP, DCN, LPO,
KRT14, JUN, FGF7, CCL20, ACP3, CCL2, MPO, CASP3, GUSB, IVL, KRT4, PHF20, ALB, LYZ, BGLAP, PDGFB, JMJD6, CTSB, CAT, TP53, GPI, MMP14, SPP1, BGN, BMP2,
GOT1, CD68, SLC35F6, TNC, FDPS, RALA, IBSP, MAPK8, TAC1, GOT2, DEFB103B, SERPINB2, CTSG, ANTXR2, CEMP1, KLK11, F8, CALCA, IL4, FGF2, FDCSP, DEFB103A, COL17A1, NOTCH1, KNG1,
ACTB, F2, IL10, KRT1, ELN, CXCL10, AMELY, BSG, HSPD1, ACTG1, TIMP3, FMOD, AMELX, S100A7, OSM, CDH1, KPNA5, LY96, IL17A, CACNA2D3, HBD, PRR4, KCNK6, CCL13, CD19,
SOD2, S100A9, MRPS27, NOD1, PTGS1, PTGER4, NFKBIL1, LRTM1, LBP, IL1RN, HBB, ANXA5, FLG, KRT13, CD34, SFTA2, SPARC, HBA2, DSG3, VCAN, HBA1, C1QB, GLT6D1, CTSC, AMTN,
VCL, CST4, BAX, CASP9, TIMP4, PLAU, ITGA2, KRT5, SCGB3A1, IL11, KRT8, VWF, MMP7, NR1I2, TLR9, CTRL, KRT19, FBN2, CTSK, SDC2, ITGB4, PTGES, FOS, FLNA, MIR203A,
CA8, CTSS, CASP8, FBL, DEFB104B, FERMT1, SDC1, CCL3, DEFB114, MYD88, KRT20, S100A8, RNPEP, CD44, SEBOX, SLPI, SERPINA1, DSG1, U2SURP, KRT10, TSPO, NUB1, ITGB6, SERPINH1, PLAT,
SMAD2, MAPK14, AMBN, DEFA4, MAPK3, KRT18, SLURP1, RHBDL2, HGF, GFRAL, PADI2, FGFR2, FBLL1, PTGES3, CSN1S1, CLDN15, VEGFA, FOXP3, CTSL, F3, ENO2, NOD2, HMGB1, ITGB3, H2AX,
LAMB2, TMCO1, DEFA1B, OAZ1, PTH, NT5M, LMBR1, TLR6, PRSS21, NFKBIA, COL1A2, THUMPD2, PXN, DEFA1, ADSL, PTGES2, ITGA6, STAT3, NPS, NLRP3, CMA1, AKT1, INS, STATH, KRT2,
ITGA5, RNASE7, TMEM54, ITGB8, EXOC3, MMD, EXOC2, GAPDH, NLRP2, TIA1, CST3, TGFB3, CSF2, KRT16, CLPB, ITGB2, FBLN5, BAG6, GPX1, HMGN2, DEFA3, UTP3, ITGA3, ITGB7, RUNX2,
MLANA, CLDN7, PADI4, IL18, CCR5, CD83, SERPINE1, OCLN, GPX5, HRAS, GPX4, UNC50, KRT7, CYP1A1, GET4, TGFB2, F2RL1, MOAP1, SLC16A8, ITGA2B, MRC2, CXCR1, VCAM1, ITGB1, EGFR,
ACAP3, AIM2, HTRA1, AGA, CD58, SAMD8, SMAD3, MPZ, JAK1, BPIFA2, CCR6, CXCL11, SPAG11A, SELE, CDYL, CCL5, CABIN1, DSP, FGFR1OP2, IL13, CD40, THY1, MMP10, TGM2, CLDN1,
RPAIN, DPP4, MKI67, F2R, PLA2G1B, SH3BP5, SPAG11B, TF, FGF1, IL6R, NFKBID, EDN1, BIRC3, SHOC2, TLR1, TNFRSF1A, CARD17P, BMP7, HEBP1, CYP26B1, MBD1, CCN1, COPB1, MMP12, TNFRSF1B,
IGHG1, PTGDS, BCL2, IGFBP5, HMOX1, CD40LG, POLDIP3, DNTT, BOP1, BRINP3, LUM, HGFAC, HLA-C, TLR5, MTX3, SLC71A1, CXCL12, NF1, ANKK1, OPRPN, IGF1, ST7, S100A12, MAP1LC3A, NUMB,
NFATC1, TANC2, ITGAL, B3GAT1, TNFSF14, CHRNA4, CCL23, HEXB, PTPRC, UBE2M, SPTBN1, S100A2, ERC2, CLDN4, KRT33A, CXCR3, CTSD, CDKN2A, MANEAL, PTPN11, PTGIR, BIRC2, CD22, SYCN, SASH1,
TCIRG1, MED12, RIGI, ITGA11, CEACAM7, TREM1, IL12A, NEK4, TGM1, MMD2, CLDN11, HRK, AGER, CCR1, RETN, GJA1, CYP1B1, P2RX7, SELL, IRAK3, SLC25A3, ONECUT3, PCSK9, PNMA1, KIF5B,
MET, BDKRB2, PPIG, IDO1, ODAM, CIP2A, TUFT1, A2M, CSTA, ATP13A1, HEXD, DNAJC5, PAXBP1, PSPH, SOCS6, MMP26, IL19, GJB5, NME3, NME4, TGM3, MYL6, SEMA6B, OSMR, PRPF3,
FCAR, SEMA5A, NRG2, DSC1, HSP90AA1, EEA1, TINAG, DUSP4, CST1, ADM, C5AR1, SEMA3D, CST2, CD14, BIRC5, CLPP, EGR3, FLNB, CTSE, PLXNC1, ERP29, TLR10, LCN2, BAD, ADIPOR1,
SLC4A9, S1PR1, TNFRSF11A, DIABLO, KLKB1, TLR3, IL13RA1, IL34, LAMC2, MIRLET7B, NAMPT, MOCS2, FGF17, PTPN2, FBN1, BHLHE22, BCAM, CD1A, MMP25, IRF3, HTN3, CXCR6, HRH1, AZU1, SRPX2,
SPAG7, EFEMP2, LAP3, DICER1, ALK, NME2, DNM2, SPON1, NFKBIE, CEACAM5, LOX, ADGRB1, BCL2L11, IKBKE, FCGR2A, GPX3, HLX, SMAD7, CXCL16, MFAP2, CSHL1, COL1A1, CD180, IRAK1, HECA,
CXCL2, GADD45G, TLE5, LEP, MMP15, GRN, CHN2

Gene set: gingiva
The tissue that surrounds the necks of teeth and covers the alveolar parts of the jaws; broadly: the alveolar portion of a jaw with its enveloping soft tissues. (BRENDA Tissue and Enzyme Source Ontology, BTO_0000519)
